Organism: Homo sapiens
Source: MSigDB 2026.2.Hs, GO cellular component

Members (59):
AEBP2 ASXL1 ASXL2 ASXL3 AUTS2 BAP1 BCOR BCORL1 BMI1 CBX2 CBX4 CBX6 CBX7 CBX8 CSNK2A1 CSNK2A2 CSNK2B DNMT3L E2F6 EED EPOP EZH1 EZH2 HDAC2 JARID2
KDM2B L3MBTL2 LCOR MAX MGA MTF2 PCGF1 PCGF2 PCGF3 PCGF5 PCGF6 PHC1 PHC2 PHC3 PHF1 PHF19 RBBP4 RBBP7 RING1 RNF2 RYBP SAMD11 SAMD7 SCML2 SIRT1
SKP1 SUZ12 TFDP1 TRIM37 UBAP2L YAF2 YY1 YY2 ZFP42

Gene set: GOCC_PCG_PROTEIN_COMPLEX
PcG protein complex
Exact source: GO:0031519
